# artery morphogenesis

Organism: Macaca mulatta
Source: Gene Ontology annotations
Aspect: biological process
Evidence codes: IEA electronic annotation

The process in which the anatomical structures of arterial blood vessels are generated and organized. Arteries are blood vessels that transport blood from the heart to the body and its organs.

Genes annotated directly: involved in, IEA (10):
TGFBR2, ENG, LDLR, HOXA1, HES1, SMAD7, CHRD, STRA6, GJA5, ANGPTL3

Further genes annotated to more specific terms (27):
- ACVRL1 (activin A receptor like type 1)
- BMP4 (bone morphogenetic protein 4)
- BMPR1A (bone morphogenetic protein receptor type 1A)
- BMPR2 (bone morphogenetic protein receptor type 2)
- DLL4 (delta like canonical Notch ligand 4)
- EDN1 (endothelin 1)
- EDNRA (endothelin receptor type A)
- EFEMP2 (EGF containing fibulin extracellular matrix protein 2)
- FOLR1 (folate receptor alpha)
- FOXF1 (forkhead box F1)
- FOXH1 (forkhead box H1)
- HEY2 (hes related family bHLH transcription factor with YRPW motif 2)
- HPGD (15-hydroxyprostaglandin dehydrogenase)
- JAG1 (jagged canonical Notch ligand 1)
- LRP2 (LDL receptor related protein 2)
- MYLK (myosin light chain kinase)
- NOG (noggin)
- NOTCH1 (notch receptor 1)
- PDGFRB (platelet derived growth factor receptor beta)
- PKD2 (polycystin 2, transient receptor potential cation channel)
- PROX1 (prospero homeobox 1)
- RBPJ (recombination signal binding protein for immunoglobulin kappa J region)
- SOX4 (SRY-box transcription factor 4)
- TBX2 (T-box transcription factor 2)
- TFAP2B (transcription factor AP-2 beta)
- TGFB2 (transforming growth factor beta 2)
- TGFBR1 (transforming growth factor beta receptor 1)

Identifier: GO:0048844
Synonyms: arterial morphogenesis; arteriogenesis
Parent terms: is a blood vessel morphogenesis; part of artery development
Child terms with annotated genes: aorta morphogenesis (18); coronary artery morphogenesis (3); pulmonary artery morphogenesis (4); renal artery morphogenesis (1); pharyngeal arch artery morphogenesis (9); ductus arteriosus closure (4)
